GO term: protein transport to vacuole involved in ubiquitin-dependent protein catabolic process via the multivesicular body sorting pathway
Species: Saccharomyces cerevisiae S288C
Database: Gene Ontology annotations
Description: The process of directing proteins towards the vacuole that contributes to protein catabolism via the multivesicular body (MVB) pathway.
Identifier: GO:0043328
Synonyms: protein targeting to vacuole during ubiquitin-dependent protein breakdown via the MVB pathway; protein targeting to vacuole during ubiquitin-dependent protein degradation via the MVB pathway; protein vacuolar targeting during ubiquitin-dependent protein catabolic process via the MVB pathway; protein vacuolar targeting during ubiquitin-dependent protein catabolism via the MVB pathway; protein-vacuolar targeting during ubiquitin-dependent protein breakdown via the MVB pathway; protein-vacuolar targeting during ubiquitin-dependent protein degradation via the MVB pathway
Parent terms: is a intracellular protein transport; is a late endosome to vacuole transport via multivesicular body sorting pathway; is a protein localization to vacuole; is a establishment of protein localization to vacuole; part of ubiquitin-dependent protein catabolic process via the multivesicular body sorting pathway
Aspect: biological process
Evidence codes: IBA biological aspect of ancestor; IEA electronic annotation; IGI genetic interaction; IMP mutant phenotype; ISS sequence or structural similarity

Genes annotated directly (21):
- BRO1 (Bro1p): involved in, IMP PMID:14523026; IBA
- CDC48 (AAA family ATPase CDC48): involved in, IGI with DDI1 PMID:29444958; IMP (has input CPS1) PMID:29444958
- COS1 (Cos1p): involved in, ISS PMID:25942624
- COS10 (Cos10p): involved in, ISS PMID:25942624
- COS12 (Cos12p): involved in, ISS PMID:25942624
- COS2 (Cos2p): involved in, ISS PMID:25942624
- COS3 (Cos3p): involved in, ISS PMID:25942624
- COS4 (Cos4p): involved in, ISS PMID:25942624
- COS5 (Cos5p): involved in, IMP PMID:25942624
- COS6 (Cos6p): involved in, ISS PMID:25942624
- COS7 (Cos7p): involved in, ISS PMID:25942624
- COS8 (Cos8p): involved in, ISS PMID:25942624
- COS9 (Cos9p): involved in, ISS PMID:25942624
- DDI1 (Ddi1p): involved in, IGI with CDC48 PMID:29444958; IMP (has input CPS1) PMID:29444958
- EAR1 (Ear1p): involved in, IGI with SSH4 PMID:18367543; IGI with SSH4 (has input SLG1) PMID:30361468; IBA
- GGA1 (ubiquitin-binding protein): involved in, IMP PMID:15039776; IEA
- GGA2 (phosphatidylinositol 4-phosphate-binding protein): involved in, IMP PMID:15039776; IEA
- RSP5 (NEDD4 family E3 ubiquitin-protein ligase): involved in, IMP PMID:29444958; IEA
- SSH4 (Ssh4p): involved in, IGI with EAR1 PMID:18367543; IGI with EAR1 (has input SLG1) PMID:30361468; IBA
- TRE1 (Tre1p): involved in, IGI with BSD2 PMID:19369420; IGI with TRE2 PMID:19369420
- TRE2 (putative zinc metalloprotease): involved in, IGI with BSD2 PMID:19369420; IGI with TRE1 PMID:19369420

Genes annotated directly: involved in, IBA (6):
- HSE1 (ESCRT-0 subunit protein HSE1)
- SNF8 (ESCRT-II subunit protein SNF8)
- VPS25 (ESCRT-II subunit protein VPS25)
- VPS27 (ESCRT-0 subunit protein VPS27)
- VPS28 (ESCRT-I subunit protein VPS28)
- VPS36 (ESCRT-II subunit protein VPS36)
